immune response
Dictyostelium discoideum, Gene Ontology annotations

Any immune system process that functions in the calibrated response of an organism to a potential internal or invasive threat.

Identifier: GO:0006955
Parent terms: is a immune system process; is a response to stimulus
Child terms with annotated genes: innate immune response (1)
Aspect: biological process
Evidence codes: IEA electronic annotation; ISS sequence or structural similarity

Genes annotated directly (2):
- rabZ (Rab GTPase): involved in, IEA
- poxA (animal heme peroxidase family protein): acts upstream of or within, ISS

Further genes annotated to more specific terms (1):
- cybA (flavocytochrome b small subunit)
